# resistance to chemicals: decreased (pentamidine)

Organism: Saccharomyces cerevisiae S288C
Source: Saccharomyces Genome Database phenotype annotations

Genes whose perturbation gives this phenotype (1):
- PNT1 (Pnt1p): null, classical genetics PMID:7695273

Parent terms: is a resistance to chemicals: decreased
